Organism: Arabidopsis thaliana
Source: Gene Ontology annotations
Aspect: molecular function
Evidence codes: IDA direct assay

Genes annotated directly (2):
- AT5G36100 (uncharacterized protein): enables, IDA PMID:42176019
- AT1G07985 (uncharacterized protein): enables, IDA PMID:42176019

GO term: vesicle membrane tethering activity
A membrane-membrane adaptor activity that provides the first point of contact and physically bridges the vesicle membrane and its target membrane prior to vesicle docking and fusion.
Identifier: GO:7770062
Synonyms: vesicle membrane tether activity; vesicle tethering activity
Parent terms: is a membrane-membrane adaptor activity
